GO term: co-transcriptional lncRNA 3' end processing, cleavage and polyadenylation pathway
Species: Rattus norvegicus
Database: Gene Ontology annotations
Description: Any process involved in transcription termination-coupled 3' processing of RNA polymerase II lncRNA transcripts by the 3' end cleavage and addition of a poly(A) tail.
Identifier: GO:0180034
Parent terms: is a co-transcriptional RNA 3'-end processing, cleavage and polyadenylation pathway; is a lncRNA processing
Aspect: biological process
Evidence codes: IEA electronic annotation; ISO sequence orthology

Genes annotated directly (1):
- Zcchc8 (zinc finger CCHC-type containing 8): involved in, IEA; ISO
